Gene set: striated muscle contraction (GO:0006941)
Species: Caenorhabditis elegans
Database: WormEnrichr library GO Biological Process GeneRIF Predicted zscore
Set type: genes predicted for the term from their co-expression with genes already linked to it

Genes (200):
atf-2, gei-13, ric-3, arrd-25, C02B10.3, F57A8.1, ceh-20, unc-83, magu-3, hbl-1, C48B4.3, nep-16, efn-2, set-19, C44H9.7, F09E10.6, toca-1, syd-9, bkip-1, B0286.1, F53C3.3, dmd-4, agr-1, ceh-22, F26F12.4,
uig-1, ceh-88, inx-5, nlf-1, daf-19, ptp-1, cog-1, tns-1, cutl-28, rsbp-1, tnt-3, F13H10.5, gid-2, cwn-1, sup-12, F11D5.1, unc-120, eat-16, cest-16, R03H10.2, ncx-3, pat-9, mig-10, F42H10.3, Y110A2AL.4,
syd-2, jmjd-3.1, prkl-1, magu-2, cey-1, twf-2, C16H3.3, unc-6, W03G11.4, C33D9.6, unc-96, set-30, magu-4, F53B3.5, tni-1, ags-3, vab-3, T19C3.4, Y119C1B.10, lrch-1, F46G11.4, cdh-9, clc-5, unc-115, cst-1,
pros-1, apl-1, eva-1, ddr-2, rsu-1, hsp-12.1, pmk-3, T14B1.1, ttbk-7, mlp-1, mig-18, F31C3.6, somi-1, lntl-1, dpy-17, wrk-1, F35D2.3, T19C4.1, nlr-1, C02D5.2, ensh-1, asd-2, ldb-1, tsp-20, hlb-1,
Y67D8C.9, B0353.1, C56G2.4, unc-129, ifa-3, frm-2, F54E4.3, syg-2, nsy-4, grdn-1, C17H11.6, gei-15, F14B8.6, R06A10.4, elp-1, F10G8.8, dep-1, stn-1, twk-18, tsp-11, F13E9.11, mps-2, F38B6.6, F42C5.9, cnb-1,
ZK287.1, nab-1, T28D6.4, unc-95, sym-2, ceh-48, dyf-7, pha-4, egl-30, ftt-2, vab-9, pqn-73, mtcl-1, madd-2, ndx-1, sup-37, dim-1, klc-2, C07D10.1, F57B1.6, cpn-2, T13C2.3, tag-273, sfrp-1, C29H12.6,
K09F5.6, clc-6, C05E11.3, Y69E1A.5, plx-2, goa-1, his-71, F33G12.6, F14B4.1, pmpl-1, zag-1, aqp-2, col-121, osg-1, acy-1, F20D6.10, dsh-1, C11E4.6, Y97E10AR.1, T20F5.4, kal-1, marc-4, flcn-1, rsf-1, W04A8.4,
C09F5.1, faxc-1, cwn-2, ttyh-1, insc-1, F45E1.1, C35E7.4, ceh-34, C24A3.2, gldi-4, tmc-2, F57G12.1, F43B10.1, rrc-1, sdn-1, atgp-1, unc-97, tsp-17, F20C5.6, K01A2.5, clc-7, rhgf-2, let-522, tbx-2, F47G4.4
